# Long QT syndrome 9

Organism: Homo sapiens
Source: Enrichr library Rare Diseases AutoRIF ARCHS4 Predictions
Set type: genes associated with a disease
Resource: https://amp.pharm.mssm.edu/geneshot/

Genes (200):
ADCY5, POPDC1, FHOD3, COX6A2, MRAS, NEXN, SLN, TCAP, FIMP1, SHISA4, SMCO1, SMARCD3, ATP2A2, TOM1L2, AKAP6, FBXO40, KCNIP2, CRIP2, S100A1, KLC1, UCHL1, NDRG4, SEMA6C, PKIA, APOBEC2,
KLHL38, SPEG, PDLIM3, SCN4A, MLIP, SYPL2, ADSS1, PDLIM5, TNNC2, CFL2, SRL, ART3, RYR1, SH3BGR, SYNM, PPP2R3A, FHL1, FITM1, CAVIN4, PYGM, FNDC5, MYL3, TRDN, PALM2AKAP2, JPH2,
RTN2, UNC45B, LDB3, RPL3L, ACTA1, MYPN, TRIM54, TXLNB, SMYD1, PERM1, LMOD2, SMTNL2, SMPX, KLHL30, CAND2, MYL1, CKM, KIF1B, DHRS7C, KIF5C, NPY6RP, LRRC2, ANKRD2, CASQ1, TNNC1,
TTN, HSPB3, SLC41A1, MYL4, PEBP4, TMEM38A, ANKRD1, RBM24, LRRC39, XIRP1, TNNT2, ACTN2, MYH7B, ASB10, IP6K3, TNNI1, CMYA5, STMN2, ASB15, LMOD3, SLC25A4, NMRK2, MYOZ2, MYOG, PLN,
DIRAS1, HSPB2, ASB11, XIRP2, GPD1L, CACNA1S, MYH7, PPP1R1A, STYXL2, SYNPO2L, ADPRHL1, PPP1R3A, MYOM3, NGRN, SYNPO, DUSP26, MYOM2, SGCA, PALMD, HSPB6, GOT1, OBSCN, CACNG1, WNK2, KLHL31,
FABP3, RTL8C, NCAM1, ALPK3, TUBA1A, HHATL, C14orf180, PTP4A3, CAP2, HSPB2-C11orf52, ZNF106, TRIM63, CKMT2, NEBL, AC013461.1, CSDC2, TMOD1, ASB2, SPHKAP, PRKAG3, LRRC20, CORO6, NRAP, DNAJB5, ACO2,
PPP1R12B, MB, PPP1R3C, ZBTB47, CSRP3, MYZAP, MYO18B, HSPB7, ENO3, TPM2, SGCG, PGAM2, SORBS1, LRRC14B, GMFB, CTNNA3, SLC4A3, PDE4DIP, ZNF302, CACNA2D1, MAP6, SVIL, PALLD, PFKM, USP13,
MYL11, MAP4, CLIC5, PRKAA2, MYBPC3, PLPP7, RCAN2, TNNI3, HRC, TNNT3, RAB12, MYOM1, RYR2, C10orf71, CACNB1, DES, ITGA7, CASQ2, TACC2, POPDC2, FXYD1, HSPB8, ACTC1, KLHL41, SORBS2
